Set: mmu-miR-216a-5p
Species: Mus musculus
Database: Enrichr library miRTarBase 2017
Set type: experimentally supported targets of a microRNA
Resource: http://mirtarbase.mbc.nctu.edu.tw/

Genes (15):
Adat1, Pten, Atf6, Grin2b, Cacna1g, Ranbp10, Tcp11l2, Esr1, Map3k7, Pgm5, Ap3s2, Mysm1, ERVFRD-1, Vsx1, Camta1
